Organism: Homo sapiens
Source: DisGeNET, all sources
Class: Neoplastic Process

Score 0.3 or more (7):
- PPARG (peroxisome proliferator activated receptor gamma)
- PAX8 (paired box 8)
- CGA (glycoprotein hormones, alpha polypeptide)
- HRAS (HRas proto-oncogene, GTPase)
- NRAS (NRAS proto-oncogene, GTPase)
- MINPP1 (multiple inositol-polyphosphate phosphatase 1)
- SRGAP1 (SLIT-ROBO Rho GTPase activating protein 1)

Score below 0.1, mostly text-mined (51):
PIK3CA PTEN RET AKT1 BRAF F9 PIK3CB PIK3CD PIK3CG TAS2R38 PTCH1 TSHR CCDC6 RAPGEF3 TPCN1 APC SCARB1 CTNNB1 EVPL FOXO3 HIF1A IL6 NNMT NOTCH1 PA2G4
PRKAR1A PROX1 RAP1A RAP1B SCT SPINT1 SST STC1 STK11 TERT TG THRB TNF TP53 RASAL1 TNFSF10 KL ST6GALNAC2 PDPN RAPGEF4 SOSTDC1 CD274 TICAM1 ANO5 MIR19A
MIR21

Disease: Thyroid cancer, follicular
UMLS: C2931367
